Disease: Intestinal Neoplasms
Species: Mus musculus
Database: Rat Genome Database disease ontology annotations
Description: Tumors or cancer of the INTESTINES.
Identifier: DOID:9002245
Synonyms: Cancer of Intestines; Cancer of the Intestines; Intestinal Neoplasm; Intestines Neoplasm; Intestines Neoplasms
Parent terms: is a intestinal disease; is a Gastrointestinal Neoplasms
Child terms with annotated genes: intestinal cancer (4211); intestinal benign neoplasm (55); Duodenal Neoplasms (2); Cecal Neoplasms (8); Intestinal Carcinoid Tumors (1); Gastro-Enteropancreatic Neuroendocrine Tumor (18); Colorectal Neoplasms (4477)
Further genes annotated only to more specific terms: 4475
Evidence codes: IDA direct assay; IEP expression pattern; IGI genetic interaction; IMP mutant phenotype; ISO sequence orthology

Genes annotated directly (23):
- Bcl2 (B cell leukemia/lymphoma 2): ISO from CTD PMID:10223192
- Ctnnb1 (catenin beta 1): ISO from CTD PMID:10223192
- Runx1 (runt related transcription factor 1): IMP PMID:22171576
- Pla2g2a (phospholipase A2, group IIA (platelets, synovial fluid)): IMP PMID:19037975
- Prkcd (protein kinase C, delta): ISO from CTD PMID:11983831
- Muc2 (mucin 2): ISO from CTD PMID:12468628
- Apc (APC, WNT signaling pathway regulator): IMP PMID:16959882; IMP PMID:8090754; ISO from CTD PMID:14706516; 1 more
- Mapk8 (mitogen-activated protein kinase 8): IEP PMID:17591974 | treatment, IDA PMID:23327547
- Mcl1 (myeloid cell leukemia sequence 1): IMP PMID:32179094
- Kcnq1 (potassium voltage-gated channel, subfamily Q, member 1): ISO from CTD PMID:23975432
- Xpa (xeroderma pigmentosum, complementation group A): ISO from CTD PMID:16962818
- Bax (BCL2-associated X protein): ISO from CTD PMID:12663524
- Cdkn1a (cyclin dependent kinase inhibitor 1A): IMP PMID:11212250; ISO from CTD PMID:11535846
- Fen1 (flap structure specific endonuclease 1): disease progression, IGI PMID:12119409
- Pcsk5 (proprotein convertase subtilisin/kexin type 5): IEP PMID:19737405; IMP PMID:19737405
- Copa (coatomer protein complex subunit alpha): ISO from CTD PMID:42286202
- Cdkn1b (cyclin dependent kinase inhibitor 1B): ISO from CTD PMID:24185511
- Mbd4 (methyl-CpG binding domain protein 4): severity, IMP PMID:12130785
- Gsk3b (glycogen synthase kinase 3 beta): treatment, IDA PMID:24670930
- Map3k8 (mitogen-activated protein kinase kinase kinase 8): IMP PMID:23064365
- Cdh2 (cadherin 2): IMP PMID:7502046
- Prkca (protein kinase C, alpha): ISO from CTD PMID:11983831
- Nr1h4 (nuclear receptor subfamily 1, group H, member 4): ISO from CTD PMID:23178280
